Organism: Homo sapiens
Source: Human Phenotype Ontology gene annotations

Genes with this phenotype in their diseases (1):
- HHAT (hedgehog acyltransferase): chondrodysplasia-pseudohermaphroditism syndrome (OMIM:600092, 2/2)

Phenotype: Distal clavicular thinning
Abnormally reduced diameter (cross section) of the clavicles that is limited to the distal region.
Identifier: HP:0025681
Parent terms: is a Thin clavicle
